CDC16
Homo sapiens, Harmonizome dataset NURSA Protein-Protein Interactions

cell division cycle 16. This gene encodes a component protein of the APC complex, which is composed of eight proteins and functions as a protein ubiquitin ligase. The APC complex is a cyclin degradation system that governs exit from mitosis. Each component protein of the APC complex is highly conserved among eukaryotic organisms. This protein and two other APC complex proteins, CDC23 and CDC27, contain a tetratricopeptide repeat (TPR), a protein domain that may be involved in protein-protein interaction. Multiple alternatively spliced variants, encoding the same protein, have been identified. [provided by RefSeq, Jul 2008] (NCBI Entrez Gene Database, 8881)

Link: http://www.ncbi.nlm.nih.gov/gene/8881
Set type: interacting protein
Association: protein-protein associations by co-occurrence of proteins in complexes recovered using IP-MS
Measurement: protein complex by immuno-precipitation followed by mass spectrometry

Genes (7):
- ANAPC7 (anaphase promoting complex subunit 7)
- CDC27 (cell division cycle 27)
- CDC23 (cell division cycle 23)
- ANAPC1 (anaphase promoting complex subunit 1)
- ANAPC5 (anaphase promoting complex subunit 5)
- ANAPC2 (anaphase promoting complex subunit 2)
- ANAPC4 (anaphase promoting complex subunit 4)
